Organism: Homo sapiens
Source: TransmiR v3, literature

Repressed microRNAs (1):
- hsa-mir-200a: MCF7, Luciferase reporter assay; PMID 29217458

Transcription factor: IMP3 (IMP U3 small nucleolar ribonucleoprotein 3)
